Organism: Homo sapiens
Source: Harmonizome dataset GDSC Cell Line Gene Expression Profiles
Set type: cell line
Association: gene-cell line associations by differential expression of gene across cell lines
Measurement: gene expression by microarray

High expression (135):
- POT1 (protection of telomeres 1)
- TNFSF4 (TNF superfamily member 4)
- MEIS2 (Meis homeobox 2)
- ETV1 (ETS variant transcription factor 1)
- BLTP1 (bridge-like lipid transfer protein family member 1)
- CNIH3 (cornichon family AMPA receptor auxiliary protein 3)
- NDP (norrin cystine knot growth factor NDP)
- HS2ST1 (heparan sulfate 2-O-sulfotransferase 1)
- APLNR (apelin receptor)
- COL8A1 (collagen type VIII alpha 1 chain)
- LRRC17 (leucine rich repeat containing 17)
- PRRX1 (paired related homeobox 1)
- FOXG1 (forkhead box G1)
- RAB28 (RAB28, member RAS oncogene family)
- ACAD8 (acyl-CoA dehydrogenase family member 8)
- ANOS1 (anosmin 1)
- LYPD1 (LY6/PLAUR domain containing 1)
- HAB1
- CFI (complement factor I)
- MAP4K4 (mitogen-activated protein kinase kinase kinase kinase 4)
- ACTR1B (actin related protein 1B)
- OSBPL3 (oxysterol binding protein like 3)
- ANKRD36B (ankyrin repeat domain 36B)
- DYNC2I1 (dynein 2 intermediate chain 1)
- PDGFD (platelet derived growth factor D)
- TMEM131 (transmembrane protein 131)
- GRIA1 (glutamate ionotropic receptor AMPA type subunit 1)
- PIK3R1 (phosphoinositide-3-kinase regulatory subunit 1)
- DPYD (dihydropyrimidine dehydrogenase)
- ZSCAN26 (zinc finger and SCAN domain containing 26)
- POU3F2 (POU class 3 homeobox 2)
- TBX5 (T-box transcription factor 5)
- NECTIN3 (nectin cell adhesion molecule 3)
- TIA1 (TIA1 cytotoxic granule associated RNA binding protein)
- ANGPT1 (angiopoietin 1)
- ANKMY2 (ankyrin repeat and MYND domain containing 2)
- CNTNAP3B (contactin associated protein family member 3B)
- SALL1 (spalt like transcription factor 1)
- AP4M1 (adaptor related protein complex 4 subunit mu 1)
- FAM149B1 (family with sequence similarity 149 member B1)
- RGS2 (regulator of G protein signaling 2)
- KIFAP3 (kinesin associated protein 3)
- STK17A (serine/threonine kinase 17a)
- ALAD (aminolevulinate dehydratase)
- CMKLR1 (chemerin chemokine-like receptor 1)
- HS3ST3A1 (heparan sulfate-glucosamine 3-sulfotransferase 3A1)
- ACVR1B (activin A receptor type 1B)
- DENND2B (DENN domain containing 2B)
- ELK3 (ETS transcription factor ELK3)
- GLT8D1 (glycosyltransferase 8 domain containing 1)
- CRH (corticotropin releasing hormone)
- MYBPC3 (myosin binding protein C3)
- RNF38 (ring finger protein 38)
- IL7 (interleukin 7)
- NRXN3 (neurexin 3)
- DMTF1 (cyclin D binding myb like transcription factor 1)
- KANK1 (KN motif and ankyrin repeat domains 1)
- BACE1 (beta-secretase 1)
- PCDHGC3 (protocadherin gamma subfamily C, 3)
- DYNLL1 (dynein light chain LC8-type 1)
- NKX3-2 (NK3 homeobox 2)
- SIK2 (salt inducible kinase 2)
- CXCL14 (C-X-C motif chemokine ligand 14)
- UBE2H (ubiquitin conjugating enzyme E2 H)
- PPFIA2 (PPFI scaffold protein A2)
- THY1 (Thy-1 cell surface antigen)
- LGI1 (leucine rich glioma inactivated 1)
- DLK1 (delta like non-canonical Notch ligand 1)
- RAMP3 (receptor activity modifying protein 3)
- SGCB (sarcoglycan beta)
- CCL2 (C-C motif chemokine ligand 2)
- NTRK1 (neurotrophic receptor tyrosine kinase 1)
- SNED1 (sushi, nidogen and EGF like domains 1)
- FRYL (FRY like transcription coactivator)
- MPDZ (multiple PDZ domain crumbs cell polarity complex component)
- LDB2 (LIM domain binding 2)
- PAM (peptidylglycine alpha-amidating monooxygenase)
- DPF3 (double PHD fingers 3)
- PFKFB3 (6-phosphofructo-2-kinase/fructose-2,6-biphosphatase 3)
- SYPL1 (synaptophysin like 1)
- MLC1 (modulator of VRAC current 1)
- SGCE (sarcoglycan epsilon)
- CTSO (cathepsin O)
- SYNE1 (spectrin repeat containing nuclear envelope protein 1)
- SEPTIN7 (septin 7)
- TNC (tenascin C)
- OPCML (opioid binding protein/cell adhesion molecule like)
- PCOLCE (procollagen C-endopeptidase enhancer)
- SPRY2 (sprouty RTK signaling antagonist 2)
- CAPZA2 (capping actin protein of muscle Z-line subunit alpha 2)
- LZTS1 (leucine zipper tumor suppressor 1)
- ASB6 (ankyrin repeat and SOCS box containing 6)
- CDK20 (cyclin dependent kinase 20)
- SPARCL1 (SPARC like 1)
- GPR39 (G protein-coupled receptor 39)
- SOCS6 (suppressor of cytokine signaling 6)
- ELOVL6 (ELOVL fatty acid elongase 6)
- LOXL1 (lysyl oxidase like 1)
- GLI3 (GLI family zinc finger 3)
- ZKSCAN5 (zinc finger with KRAB and SCAN domains 5)
- ZNF385D (zinc finger protein 385D)
- PCDHB6 (protocadherin beta 6)
- IGLV6-57 (immunoglobulin lambda variable 6-57)
- RRAGA (Ras related GTP binding A)
- DCAF6 (DDB1 and CUL4 associated factor 6)
- NOVA1 (NOVA alternative splicing regulator 1)
- EPHA3 (EPH receptor A3)
- ERBIN (erbb2 interacting protein)
- MCHR1 (melanin concentrating hormone receptor 1)
- ZNF423 (zinc finger protein 423)
- HHIPL2 (HHIP like 2)
- CLEC1A (C-type lectin domain family 1 member A)
- PTN (pleiotrophin)
- UBE2E3 (ubiquitin conjugating enzyme E2 E3)
- PRKD1 (protein kinase D1)
- IFT56 (intraflagellar transport 56)
- ZBTB20 (zinc finger and BTB domain containing 20)
- PDGFRA (platelet derived growth factor receptor alpha)
- CHST2 (carbohydrate sulfotransferase 2)
- AZIN1 (antizyme inhibitor 1)
- POLR2J2 (RNA polymerase II subunit J2)
- PEX12 (peroxisomal biogenesis factor 12)
- ATXN1 (ataxin 1)
- NEDD9 (neural precursor cell expressed, developmentally down-regulated 9)
- MEG3 (maternally expressed 3)
- SRR (serine racemase)
- MAOB (monoamine oxidase B)
- GLT8D2 (glycosyltransferase 8 domain containing 2)
- CALHM2 (calcium homeostasis modulator family member 2)
- RNF11 (ring finger protein 11)
- EFEMP2 (EGF-like fibulin extracellular matrix protein 2)
- ADAM9 (ADAM metallopeptidase domain 9)
- ENC1 (ectodermal-neural cortex 1)
- AFAP1 (actin filament associated protein 1)
- AGGF1 (angiogenic factor with G-patch and FHA domains 1)

Low expression (241):
PSME4, GTF2A1, H1-6, KRT81, DKC1, TSPAN2, FLRT3, USP36, OBSCN, KCNE2, PUS1, SNHG3, RAB27B, AFDN, FAM120C, TCL6, ZDHHC11, GPR153, SLC1A5, ADRA2C, CYP1A1, ACOXL, DHX34, CHKA, MAF,
NRXN1, ITIH2, MTHFD2, CEBPG, RPS6KA1, PRKDC, DDX49, CHD7, DNAJC11, RELA, TCOF1, PRB4, SREBF2, IPO5, TNNI2, CYP39A1, CACNA1G, MYO1D, CLDN3, TIMM44, RPL22, CEP250, RRP1, CDK3, WDR43,
LPCAT3, SLC7A5, OSBPL2, KCNH4, ARHGEF26, NOP56, LRRC8D, ZNF446, LTBR, MYOZ1, ADAM23, ITPK1, CCT3, TRMT1, DAZAP1, H3-4, MARS1, HBQ1, ILF3, PTH1R, CSHL1, RPS6KA5, GCN1, OSR2, PABPC3,
RGR, SLC9A2, HRH4, DNAH17, KCNV2, HLA-DMB, KCNQ1, ADIPOR2, CLSPN, PKP4, YARS2, DEF6, RNF20, SMARCD2, AMMECR1, CFHR5, CPA2, CYP2J2, DRC8, ELP6, PLEKHA5, CDK5RAP1, PA2G4, NPHS2, PABPC1,
FGF6, CAD, FOXK2, TPD52, PAK1IP1, SIGLEC8, IQCB1, NCR2, WASF3, MBL1P, TRIB3, ASGR2, LONRF1, NIPAL3, CCNE1, KLHL29, ITIH1, CA5B, H2AC8, OR2B2, CXCL8, MCPH1, PTRH2, SLC27A2, GNL2,
CYP27B1, GNL3, GCH1, CTNNBL1, HOMER1, SH3TC1, RRP12, PPAT, BCL7A, MAP2K7, FDPS, ATF7IP2, RPS21, SINHCAF, RAP2A, CNKSR1, ABCG1, VAMP8, NOC2L, LRRC8B, KPNB1, TRAK1, UCK2, HAX1, CYRIB,
PLCL1, LRRC47, PARK7, CISH, RND1, ANKRD1, NSDHL, PGLYRP4, ARHGEF16, BEST1, CADPS2, HMGCS1, FLT1, TMEM185B, SMG5, ANXA9, CRYGB, NBEAL2, MVK, IRF4, MAPK8, FASN, MB, KLHDC8A, CHD5,
VGLL1, PODXL, ARC, DDIT3, CNOT3, ADCY8, SLC4A10, PPRC1, TARS1, GJA8, IMP4, HSPD1, POLR3E, PTGER1, DIO3, IFI30, DUS1L, CDH8, PLS1, CYP26A1, AHCY, SFSWAP, KHK, AHSA1, TAS2R4,
SGF29, TOMM40, MNX1, TNNC1, CHRNB3, COIL, NECTIN1, DDX21, CLUH, POLR1C, PDE3B, TGM3, IL36R, HSD17B1, ENOSF1, HDLBP, FBXW10B, DHRS2, RSRC1, FKBP4, DEPTOR, RAX, LINC02249, RORC, ATOH1,
PI3, CEP104, SEMG2, PTPN18, NUFIP1, NPC1, SQLE, GBF1, NOL9, ULK4, BPNT1, EPHB6, ZCCHC2, EBP, ZIM2, DDX27

Gene list: D-247MG
